PMC2707511__F6
Homo sapiens, Harmonizome dataset PFOCR Pathway Figure Associations 2024

DNA Topoisomerase I Inhibitors: Chemistry, Biology and Interfacial Inhibition (Pathway Figure Optical Character Recognition, )

Study: PMC2707511
Link: https://pfocr.wikipathways.org/figures/PMC2707511__F6.html
Set type: pathway
Association: protein-pathway associations extracted from figures in published literature
Measurement: association by literature curation

Genes (8):
- BRCA1 (BRCA1 DNA repair associated)
- EME1 (essential meiotic structure-specific endonuclease 1)
- ERCC1 (ERCC excision repair 1, endonuclease non-catalytic subunit)
- MDC1 (mediator of DNA damage checkpoint 1)
- MRE11 (MRE11 double strand break repair nuclease)
- MUS81 (MUS81 structure-specific endonuclease subunit)
- RAD50 (RAD50 double strand break repair protein)
- TDP1 (tyrosyl-DNA phosphodiesterase 1)
